Organism: Homo sapiens
Source: miEAA, NPInter mature

microRNAs (40):
- hsa-miR-4306
- hsa-miR-485-3p
- hsa-miR-493-5p
- hsa-miR-326
- hsa-miR-28-3p
- hsa-miR-6884-5p
- hsa-miR-211-3p
- hsa-miR-184
- hsa-miR-4735-5p
- hsa-miR-296-3p
- hsa-miR-18b-5p
- hsa-miR-532-3p
- hsa-miR-18a-3p
- hsa-miR-146b-5p
- hsa-miR-338-3p
- hsa-miR-138-2-3p
- hsa-miR-151a-3p
- hsa-miR-136-3p
- hsa-miR-4644
- hsa-miR-491-3p
- hsa-miR-670-5p
- hsa-miR-1224-3p
- hsa-miR-149-3p
- hsa-miR-6504-3p
- hsa-miR-299-3p
- hsa-miR-127-5p
- hsa-miR-744-3p
- hsa-miR-3184-3p
- hsa-miR-760
- hsa-miR-877-3p
- hsa-miR-204-3p
- hsa-miR-3064-3p
- hsa-miR-145-3p
- hsa-miR-7153-5p
- hsa-miR-185-3p
- hsa-miR-146a-3p
- hsa-miR-378a-5p
- hsa-miR-1306-3p
- hsa-miR-423-5p
- hsa-miR-5195-3p

microRNA set: NLGN2
